# PDER

Organism: Caenorhabditis elegans
Source: WormBase anatomy annotations

Neuron, dopaminergic of postderid sensillum

Genes expressed here (53):
- arl-13 (ADP-ribosylation factor-like protein 13B): WBPaper00024444
- asic-1 (Degenerin-like protein asic-1): WBPaper00032385; WBPaper00064563
- atat-2 (Alpha-tubulin N-acetyltransferase 2): WBPaper00037771
- bas-1 (Aromatic-L-amino-acid decarboxylase): WBPaper00024422; WBPaper00060815
- cat-1 (Major facilitator superfamily (MFS) profile domain-containing protein): WBPaper00003348
- cat-2 (Biopterin-dependent aromatic amino acid hydroxylase family profile domain-containing protein;Tyrosine 3-monooxygenase): WBPaper00003844; WBPaper00006021
- ceh-20 (Homeobox protein ceh-20): WBPaper00042519; WBPaper00060123
- che-2 (WD_REPEATS_REGION domain-containing protein): WBPaper00003761
- che-3 (Cytoplasmic dynein 2 heavy chain 1): WBPaper00004136
- dat-1 (Sodium-dependent dopamine transporter): WBPaper00004653; WBPaper00055279; WBPaper00060815 | uncertain, WBPaper00031346
- dop-2 (Dopamine receptor 2): WBPaper00006021
- dyf-11 (TRAF3-interacting protein 1): WBPaper00031483
- dyf-6 (Intraflagellar transport protein 46 homolog): WBPaper00027360
- efhc-1 (DM10 domain-containing protein): WBPaper00056339
- egl-36 (Potassium voltage-gated channel protein egl-36): WBPaper00002851
- exc-7 (RRM domain-containing protein): WBPaper00058767
- F08G12.1 (Rab-like protein 6): WBPaper00030839
- flp-14 (KHEYLRF-amide 4): WBPaper00050496
- fmi-1 (Cadherin EGF LAG seven-pass G-type receptor fmi-1): WBPaper00037648
- gpa-16 (Guanine nucleotide-binding protein alpha-16 subunit): WBPaper00003465
- gpa-18 (G Protein, Alpha subunit): WBPaper00060815
- hlh-13 (Helix-loop-helix protein 13): WBPaper00045920; WBPaper00045923
- hlh-25 (Helix-loop-helix protein 25): WBPaper00048624
- ida-1 (Receptor-type tyrosine-protein phosphatase-like ida-1): WBPaper00004433
- inx-12 (Innexin-12): WBPaper00034741
- inx-3 (Innexin-3): WBPaper00034741
- lin-29 (C2H2-type domain-containing protein;Zinc finger transcription factor lin-29): WBPaper00055982
- lin-39 (Homeobox protein lin-39): WBPaper00060123; WBPaper00062521
- mapk-15 (Mitogen-activated protein kinase 15): WBPaper00052965 | uncertain, WBPaper00051560
- mec-17 (Alpha-tubulin N-acetyltransferase 1;N-acetyltransferase domain-containing protein): uncertain, WBPaper00054879
- mir-124 (ncRNA): WBPaper00035973
- mtm-9 (Myotubularin-related protein 9): WBPaper00037794
- nas-3 (Zinc metalloproteinase nas-3): WBPaper00035910
- osm-6 (Intraflagellar transport protein 52 C-terminal domain-containing protein): WBPaper00002980
- pdf-1 (Pigment dispersing factor homolog pdf-1): WBPaper00060815
- pkc-1 (Protein kinase C;Protein kinase C-like 1B): WBPaper00001919
- sax-3 (Protein sax-3): WBPaper00042510; WBPaper00060815
- srv-27 (G-protein coupled receptors family 1 profile domain-containing protein): WBPaper00053510
- sulp-2 (STAS domain-containing protein): WBPaper00025075
- tba-9 (Tubulin alpha chain): WBPaper00036195
- tbb-4 (Tubulin beta-4 chain): WBPaper00036195
- tiam-1 (DH domain-containing protein): WBPaper00041074
- trp-4 (Ion transport domain-containing protein): WBPaper00060815
- trpa-1 (Ion transport domain-containing protein;Transient receptor potential cation channel subfamily A member 1 homolog): WBPaper00029313
- tsp-17 (Tetraspanin-17): WBPaper00046082
- tub-1 (Tubby protein homolog 1): WBPaper00026699
- twk-46 (Two pore potassium channel protein sup-9): WBPaper00045974
- unc-115 (Actin-binding lim zn-finger protein limatin involved in axon guidance): WBPaper00025223
- unc-32 (V-type proton ATPase 116 kDa subunit a 1): WBPaper00004601
- unc-53 (Adapter protein unc-53;Calponin-homology (CH) domain-containing protein): WBPaper00005353
- unc-73 (CRAL-TRIO domain-containing protein;DH domain-containing protein;Rho guanine nucleotide exchange factor 26;Triple functional domain protein): WBPaper00003027
- unc-9 (Innexin;Innexin unc-9): WBPaper00034741
- ztf-6 (Zinc finger protein ztf-6): WBPaper00053268

Genes expressed here: WBPaper00024175 (4):
bbs-1, bbs-2, bbs-8, osm-12

Genes expressed here: WBPaper00060123 (17):
- ceh-38 (Homeobox protein ceh-38;One cut domain family member)
- zfh-2 (Zinc Finger and Homeobox;Zinc finger homeobox protein 4;Zinc finger protein)
- ceh-39 (Homeobox protein ceh-39)
- ceh-74 (Homeobox domain-containing protein)
- alr-1 (Homeobox ARX homolog alr-1)
- ceh-41 (Homeobox domain-containing protein)
- ceh-58 (Homeobox domain-containing protein)
- ceh-43 (Homeobox domain-containing protein;Homeobox protein ceh-43)
- unc-62 (Homeobox protein unc-62)
- ceh-100 (Homeobox domain-containing protein)
- ceh-82 (Homeobox domain-containing protein)
- ceh-48 (One cut domain family member)
- ceh-44 (Homeobox protein cut-like ceh-44)
- ceh-88 (Homeobox domain-containing protein)
- ceh-89 (Homeodomain-only protein)
- ceh-30 (Homeobox protein ceh-30)
- ceh-21 (Homeobox protein ceh-21)

Identifier: WBbt:0004382
Parent terms: is a posterior lateral right ganglion; is a PDE; part of postdeirid sensillum right
